# HCK (HCK proto-oncogene, Src family tyrosine kinase)

Organism: Homo sapiens
Source: KEA3, ARCHS4.coexp library
Content: genes co-expressed with the kinase across public RNA-seq samples

Co-expressed genes (300):
ABCA7, ABTB1, ACSL1, ADA2, ADAM8, ADGRE1, ADGRE2, ADGRE3, ADGRE5, ADGRG3, AKNA, ALOX5, ALPL, AOAH, AP5B1, APBB1IP, APOBEC3A, APOBR, AQP9, ARAP1, ARHGAP25, ARHGAP27, ARHGAP30, ARHGAP4, ARHGAP45,
ARHGAP9, ARHGEF1, ARRB2, ATG16L2, B3GNT8, BCL3, BST1, C5AR1, CASP1, CCDC88B, CCR1, CCR2, CD14, CD1D, CD300LB, CD37, CD53, CD68, CEACAM3, CEBPB, CFP, CHST15, CLEC12A, CLEC4D, CLEC4E,
CLEC7A, CORO1A, COTL1, CPPED1, CR1, CSF2RB, CSF3R, CSK, CTSS, CXCR1, CXCR2, CYBA, CYBB, CYTH4, DENND3, DOCK8, DOK3, DPEP2, DYSF, EFHD2, EHBP1L1, EHD1, ELF4, EMILIN2, EVI2B,
FAM157A, FAM78A, FCER1G, FCGR2C, FCGR3A, FCGR3B, FCGRT, FCN1, FERMT3, FES, FFAR2, FGD3, FGL2, FGR, FLOT2, FMNL1, FOLR3, FPR1, FPR2, FRAT1, FRAT2, FUT7, GCA, GLIPR2, GLT1D1,
GMIP, GNAI2, GPBAR1, GPSM3, GRK2, GRK6, GRN, GYPC, HCAR2, HCAR3, HCG27, HCLS1, HK3, HLA-A, HLA-B, HLA-C, HLA-E, HLX, HRH2, ICAM3, IFI30, IFITM2, IGSF6, IL10RA, IL17RA,
IL4R, IL6R, IMPDH1, ITGAM, ITGAX, ITGB2, JAML, KCNE3, KLF2, LAPTM5, LCP1, LCP2, LFNG, LGALS9, LILRA1, LILRA2, LILRA3, LILRA5, LILRA6, LILRB1, LILRB2, LILRB3, LIMD2, LIMK2, LITAF,
LRCH4, LRP10, LRRC25, LSP1, LST1, LYN, MAN2B1, MAP3K3, MBOAT7, MCL1, MEFV, MMP25, MNDA, MOB3A, MPEG1, MSRB1, MX2, MXD1, MYD88, MYO1F, MYO1G, MYO9B, NADK, NAGK, NAMPT,
NBEAL2, NCF1, NCF1B, NCF1C, NCF2, NCF4, NFAM1, NIBAN1, NLRC4, NLRP12, NOD2, NPL, OAZ1, OGFR, OSCAR, OXER1, P2RY13, PADI4, PARVG, PHOSPHO1, PIK3AP1, PIK3CD, PIK3R5, PILRA, PLBD1,
PLCB2, PLEKHO1, PLEKHO2, PLXNC1, PPM1M, PPP1R18, PRAM1, PREX1, PRKCD, PROK2, PSAP, PSD4, PSTPIP1, PTAFR, PTPN6, PTPRJ, R3HDM4, RAB43, RAC2, RARA, RASGRP2, RASGRP4, RASSF2, RELT, RGS14,
RGS19, RHOG, RIN3, RIPOR2, RNF149, RNF166, RNF19B, RPS6KA1, RXRA, S100A9, S1PR4, SAP25, SBNO2, SECTM1, SELL, SELPLG, SEMA4A, SH3BP1, SH3BP2, SHKBP1, SIGLEC10, SIGLEC14, SIGLEC5, SIGLEC9, SIPA1,
SIRPA, SIRPB1, SIRPB2, SLC12A9, SLC15A3, SLC43A2, SLC45A4, SLC6A6, SLC7A7, SMAP2, SPI1, SSH2, STAT5B, STAT6, STK10, STK40, STXBP2, SYK, TALDO1, TBXAS1, TCIRG1, TFEB, TGFB1, THEMIS2, TLR1,
TLR2, TLR4, TLR6, TLR8, TNFAIP2, TNFRSF10C, TNFRSF1A, TNFRSF1B, TNFSF13, TXNIP, TYK2, TYMP, TYROBP, UNC13D, UNC93B1, VASP, VNN2, WAS, WIPF1, XPO6, YPEL3, ZBTB7B, ZDHHC18, ZNF467, ZYX
